Organism: Homo sapiens
Source: Harmonizome dataset GO Biological Process Annotations
Set type: biological process
Association: gene-biological process associations from curated gene annotations
Measurement: association by literature curation

Genes (61):
- OTUD7B (OTU deubiquitinase 7B)
- TRIM29 (tripartite motif containing 29)
- SNAI2 (snail family transcriptional repressor 2)
- C1QTNF3 (C1q and TNF related 3)
- SRI (sorcin)
- MTOR (mechanistic target of rapamycin kinase)
- FLCN (folliculin)
- TBC1D10C (TBC1 domain family member 10C)
- PARP10 (poly(ADP-ribose) polymerase family member 10)
- NLRP3 (NLR family pyrin domain containing 3)
- DAB2IP (DAB2 interacting protein)
- SFRP5 (secreted frizzled related protein 5)
- PKIG (cAMP-dependent protein kinase inhibitor gamma)
- PKD2 (polycystin 2, transient receptor potential cation channel)
- MXI1 (MAX interactor 1, dimerization protein)
- NF1 (neurofibromin 1)
- LZTS2 (leucine zipper tumor suppressor 2)
- MDFI (MyoD family inhibitor)
- BMP7 (bone morphogenetic protein 7)
- FBXW11 (F-box and WD repeat domain containing 11)
- FAF1 (Fas associated factor 1)
- TONSL (tonsoku like, DNA repair protein)
- AXIN2 (axin 2)
- GSK3B (glycogen synthase kinase 3 beta)
- DACT3 (dishevelled binding antagonist of beta catenin 3)
- LITAF (lipopolysaccharide induced TNF factor)
- DYRK2 (dual specificity tyrosine phosphorylation regulated kinase 2)
- FZD1 (frizzled class receptor 1)
- IL10 (interleukin 10)
- SUFU (SUFU negative regulator of hedgehog signaling)
- UACA (uveal autoantigen with coiled-coil domains and ankyrin repeats)
- CABP1 (calcium binding protein 1)
- PPM1B (protein phosphatase, Mg2+/Mn2+ dependent 1B)
- SIN3A (SIN3 transcription regulator family member A)
- FAM89B (family with sequence similarity 89 member B)
- ANGPT1 (angiopoietin 1)
- NFKBIA (NFKB inhibitor alpha)
- PDE2A (phosphodiesterase 2A)
- G3BP2 (G3BP stress granule assembly factor 2)
- CHP1 (calcineurin like EF-hand protein 1)
- GAS6 (growth arrest specific 6)
- MAPK7 (mitogen-activated protein kinase 7)
- CYLD (CYLD lysine 63 deubiquitinase)
- NFKBIE (NFKB inhibitor epsilon)
- PSMD10 (proteasome 26S subunit, non-ATPase 10)
- RAB23 (RAB23, member RAS oncogene family)
- WWTR1 (WW domain containing transcription regulator 1)
- PPM1A (protein phosphatase, Mg2+/Mn2+ dependent 1A)
- APOD (apolipoprotein D)
- TRIM40 (tripartite motif containing 40)
- CD36 (CD36 molecule (CD36 blood group))
- CCDC22 (CCC complex scaffolding subunit CCDC22)
- APC2 (APC regulator of Wnt signaling pathway 2)
- PKD1 (polycystin 1, transient receptor potential channel interacting)
- PKIA (cAMP-dependent protein kinase inhibitor alpha)
- EMD (emerin)
- MDFIC (MyoD family inhibitor domain containing)
- THRA (thyroid hormone receptor alpha)
- TACC3 (transforming acidic coiled-coil containing protein 3)
- NFKBIL1 (NFKB inhibitor like 1)
- PBLD (phenazine biosynthesis like protein domain containing)

Gene list: negative regulation of protein localization to nucleus
Any process that stops, prevents or reduces the frequency, rate or extent of protein localization to nucleus. (Gene Ontology, GO_1900181)
Link: http://amigo.geneontology.org/amigo/term/GO:1900181
